# biological process (GO:0008150)

Organism: Homo sapiens
Source: miEAA, GO Annotations mature

microRNAs (13):
- hsa-miR-519c-5p
- hsa-miR-518d-3p
- hsa-miR-518e-5p
- hsa-miR-518f-5p
- hsa-miR-522-5p
- hsa-miR-518e-3p
- hsa-miR-523-5p
- hsa-miR-519b-5p
- hsa-miR-518c-5p
- hsa-miR-518a-3p
- hsa-miR-1825
- hsa-miR-519a-5p
- hsa-miR-518f-3p
